neuron cellular homeostasis
Danio rerio, Gene Ontology annotations

The cellular homeostatic process that preserves a neuron in a stable, differentiated functional and structural state.

Identifier: GO:0070050
Synonyms: neuron maintenance
Parent terms: is a cellular homeostasis
Child terms with annotated genes: synaptic vesicle lumen acidification (3); regulation of presynaptic cytosolic calcium ion concentration (2)
Aspect: biological process
Evidence codes: IGI genetic interaction; IMP mutant phenotype; ISS sequence or structural similarity

Genes annotated directly (13):
- ccnd1 (cyclin D1): acts upstream of or within, IMP PMID:26206533
- dhcr7 (7-dehydrocholesterol reductase): acts upstream of or within, IMP PMID:38626530
- gba1 (glucosylceramidase beta 1): acts upstream of or within, IMP PMID:26376862; IGI with ZFIN:ZDB-GENO-230607-2 PMID:35315333; IMP PMID:35315333
- gch1 (GTP cyclohydrolase 1): acts upstream of or within, IMP PMID:34876467
- hdac8 (histone deacetylase 8): acts upstream of or within, IMP PMID:30239720
- nipblb (NIPBL cohesin loading factor b): acts upstream of or within, IMP PMID:26206533
- scamp5a (secretory carrier membrane protein 5a): acts upstream of or within, IMP PMID:41186735
- smn1 (survival of motor neuron 1, telomeric): acts upstream of or within, IMP PMID:34302176
- sod1 (superoxide dismutase 1, soluble): acts upstream of or within, IMP PMID:20504969
- stil (STIL centriolar assembly protein): acts upstream of or within, IMP PMID:23166330
- tmem175 (transmembrane protein 175): involved in, ISS
- toe1 (target of EGR1, exonuclease): acts upstream of or within, IMP PMID:28092684
- znf644b (zinc finger protein 644b): acts upstream of or within, IMP PMID:27546533

Further genes annotated to more specific terms (5):
- atp6v1g1 (ATPase H+ transporting V1 subunit G1)
- atp6v1h (ATPase H+ transporting V1 subunit H)
- clcn3 (Cl-/H+ antiporter 3)
- kcnh1b (potassium voltage-gated channel subfamily H member 1b)
- sv2bb (synaptic vesicle glycoprotein 2Bb)
